# Cleft palate with cleft lip

Organism: Homo sapiens
Source: DisGeNET, curated associations
Class: Congenital Abnormality

Associated genes (9):
- IRF6 (interferon regulatory factor 6): score 0.40; ORPHANET; 1 papers
- MSX1 (msh homeobox 1): score 0.40; ORPHANET; 1 papers
- TP63 (tumor protein p63): score 0.39; ORPHANET; 2 papers
- NECTIN1 (nectin cell adhesion molecule 1): score 0.37; ORPHANET; 1 papers
- CDH1 (cadherin 1): score 0.33; ORPHANET; 1 papers
- BMP4 (bone morphogenetic protein 4): score 0.32; ORPHANET; 1 papers
- DLG1 (discs large MAGUK scaffold protein 1): score 0.30; ORPHANET; 1 papers
- DLX4 (distal-less homeobox 4): score 0.30; ORPHANET; 1 papers
- ARHGAP29 (Rho GTPase activating protein 29): score 0.30; ORPHANET; 1 papers

UMLS: C0158646
